amsh
Homo sapiens, Harmonizome dataset GeneRIF Biological Term Annotations

Set type: biological term
Association: gene-biological term associations from literature-supported statements describing functions of genes
Measurement: association by literature curation

Genes (12):
CHMP1B, STAM, USP8, CXCR4, ERBB2, CHMP7, CHMP3, EGFR, STAMBPL1, CHMP1A, STAMBP, F2RL1
